# amyotrophic lateral sclerosis type 11

Organism: Homo sapiens
Source: Rat Genome Database disease ontology annotations
Evidence codes: EXP inferred from experiment; IAGP association of genotype and phenotype

An amyotrophic lateral sclerosis that has material basis in mutation in the FIG4 gene on chromosome 6.

Genes annotated directly (1):
- FIG4 (FIG4 phosphoinositide 5-phosphatase): EXP from CTD; IAGP from ClinVar; IAGP from OMIM; 9 more

Identifier: DOID:0060202
Synonyms: ALS11; amyotrophic lateral sclerosis 11
Parent terms: is a amyotrophic lateral sclerosis
